Organism: Homo sapiens
Source: GeneSigDB
Tissue: Stem Cell
Study organism: Human
Platform: affy_HG-U95A
Source paper: PMID 16794254, Table11

Genes (49):
ACOX1, ACVR2A, ACVRL1, AVIL, B4GALT4, BCL2L1, CAPG, CDK16, CDK7, CTD-2165H16.1, DLGAP1, DUSP2, EEF1AKMT3, ELL2, GALT, GRAMD1B, HYAL3, IL12A, ITPR3, JRK, KAT5, KLF7, LAD1, LAMB3, MELK,
MTHFS, NBEAL2, PHF20, PHLPP2, PLAT, PRKAB1, PVR, RAB30, SEPTIN11, SERPINE1, SLC25A1, SLC5A6, SMAD6, SMS, ST8SIA1, TIAM1, TMEM97, TNFRSF14, TPST1, TRGC2, TSC22D3, TSR1, TTF2, VEGFA

Signature: StemCell_Temmerman06_50genes
Table 1. Putative c-Rel targets derived from expression profiling of EDI MoDCs Sequence names correspond to Human Genome Organization (HUGO) symbols retrieved from the National Center for Biotechnology Information (NCBI) database (www.ncbi.nlm.nih.gov/database/). Sequence codes refer to Affymetrix U95A probe set identifiers. Functions were assigned through reference to Entrez annotations (NCBI) and PubMed literature searches.
